GO term: negative regulation of phospholipid efflux
Species: Homo sapiens
Database: Gene Ontology annotations
Description: Any process that stops, prevents or reduces the frequency, rate or extent of phospholipid efflux.
Identifier: GO:1902999
Synonyms: down regulation of phospholipid efflux; down regulation of phospholipid export; down-regulation of phospholipid efflux; down-regulation of phospholipid export; downregulation of phospholipid efflux; downregulation of phospholipid export
Parent terms: is a regulation of phospholipid efflux; is a negative regulation of phospholipid transport
Regulates: negatively regulates phospholipid efflux
Aspect: biological process
Evidence codes: IDA direct assay

Genes annotated directly (1):
- APOE (apolipoprotein E): involved in, IDA (occurs in astrocyte) PMID:12042316
